Transcription factor: ZNF277 (zinc finger protein 277)
Species: Homo sapiens
Database: ChEA3 tissue library, lung
Content: genes co-expressed with the factor in samples of this tissue

Co-expressed genes (300):
WDR31, H4C1, ZNF781, TTI2, ARGFXP1, PTCH2, RTCA, H4C11, MARCKSL1P2, GTF2IRD2, SHF, ZNF638, S1PR3, FKRP, ZFR2, DBP, H4C2, H2BC3, H2AC12, H4C9, SIAE, AC098614.2, TSPAN10, ARGFX, OSBPL10,
H3P4, OR51E2, ZNF3, H3C12, ATP5PD, ST8SIA1, CTC1, GNPTAB, SEC22A, CCL16, BLTP3A, DACT3, C5orf63, AMT, NPHP1, ISCA1, TMEM120B, LGR6, E2F3P2, H2AC7, TUBD1, VPS50, H4C13, U91328.2, PCDHGB8P,
TMEM107, CDC5L, H3C13, MICA, ANKRD30B, PLCD4, DDX25, YEATS2, XYLT2, PLEKHJ1, MAPK9, HES7, KCNMB4, H3C15, H3C14, AZU1, SPAG7, ZNF835, AKIP1, BRIX1, KIAA0586, DDX19A, PGPEP1, HLCS, ZNF500,
GPR137C, LASP1NB, NPAP1P3, H2AC4, TCF7L1, H2BC11, KY, TAF1D, EPHA3, H2BC10, NUGGC, ADGRD2, H4C6, MIGA1, NDUFS7, DPP9, ANKRD62, ZNF90P3, MAPK12, VTI1A, ZSCAN5A, AC002314.4, DNAL1, H3C3, ZNF623,
EFCAB12, SLC1A6, H2AC8, CTD-2369P2.10, OAZ3, INTS10, DAGLB, H2AC15, DAND5, CHAF1B, SLC28A2, NDUFB1, SATB2, NGRN, ICA1L, H4C14, DEF8, ZNF284, NDRG3, RP11-229P13.2, VENTX, KIN, OPRK1, AC111200.2, POMZP3,
CCDC24, TEDDM1, RP11-570L14.1, H2BC17, SERAC1, HINT3, SLC24A4, SPIB, KLHL2, MRPS17P1, ACSF2, SUMO2P17, PRMT7, CPT2, SCAND3, H2BC27P, TMEM130, H4C4, H2AC16, RP11-333E13.4, H2BP2, HMOX2, GPR4, C20orf144, MROH8,
H2BC5, PSPN, SYAP1, AP000721.4, NEK4, LILRA5, C3orf70, ADPRHL1, RP11-628J14.1, CELF5, AC004386.4, GCM1, UAP1L1, ZNF66, RPL7L1, BAG4, BOLA2P2, BLCAP, ADRB1, ALG14, ELOA3BP, YIPF4, RIMBP3, IL1RAPL1, NOX5,
GRAMD4P5, CCNDBP1, H3C11, HEMK1, H4C15, RP11-350G24.2, ZNF556, MAGED4, MATCAP2, MSX1, ZSWIM1, PPIAL4G, USE1, CABYRP1, FAM76A, ZGLP1, PRKAG1, H4C5, SCLY, SGO1, SLC16A10, CPEB1, RP1-62D2.4, SKP2, GTF3C5,
MITD1, H3C7, H3C1, RAB29, ARIH1, GGA1, SACK1A, CSKMT, CELF4, LNX2, ZNF226, ANKS4B, MAP1LC3B, ZNF624, RPS3AP46, TVP23C, H2AC21, BCL10, AP5M1, ODAPH, RP11-358N4.3, RND2, SLC5A5, SAPCD2P2, SLC25A48,
H2BC2P, ZNF688, TOR3A, ADAMTS18, ATG16L2, OR2T2, BPNT1, ANKRD13D, CDKL1, RHNO1, NOVA1, DNAJB14, C5AR2, FAM110D, CRELD2, ZNF382, NKAP, TMEM41A, GSTO2, RP11-231P20.6, AL354828.1, OR7D2, ACOXL, MIR9-1HG, RP11-566K19.12,
H4C8, SUZ12P1, FBXO48, MAPKBP1, GOLGA2P9, WDFY2, GREB1, RIMBP3B, DPF2, OR2M3, TBR1, GPR35, AC004980.7, SULT1C2, SFI1, H2AC19, POM121L9P, EHMT1, MTHFD2P1, PCDHGB6, AP3B2, TLCD2, CTD-3020H12.3, TCF23, REXO1L11P,
RP13-198D9.4, ILKAP, PRKACG, MRPL42, RP11-629P16.1, ZNF383, DNAI4, AC003002.6, AQR, FAM197Y4, CD6, SNHG33, SRGAP2B, EXOSC6, ZNF354B, TAF8, RP11-354K4.1, GPATCH2, ZAR1L, H4C16, PEX26, SLC25A45, TCEANC2, PPIL6, RIPPLY3
